protein folding chaperone
Candida parapsilosis CDC317, Gene Ontology annotations

Binding to a protein or a protein-containing complex to assist the protein folding process.

Identifier: GO:0044183
Synonyms: protein binding involved in protein folding
Parent terms: is a molecular_function
Child terms with annotated genes: ATP-dependent protein folding chaperone (19)
Aspect: molecular function
Evidence codes: IEA electronic annotation

Genes annotated directly (2):
- CPAR2_602790 (uncharacterized protein): enables, IEA
- CPAR2_700360 (uncharacterized protein): enables, IEA

Further genes annotated to more specific terms (19):
- CCT2 (chaperonin-containing T-complex subunit)
- CCT3 (chaperonin-containing T-complex subunit)
- CCT5 (chaperonin-containing T-complex subunit)
- CCT6 (chaperonin-containing T-complex subunit)
- CCT7 (chaperonin-containing T-complex subunit)
- CCT8 (chaperonin-containing T-complex subunit)
- CPAR2_400300 (chaperonin-containing T-complex subunit)
- CPAR2_700380 (uncharacterized protein)
- CPAR2_702380 (Hsp70 family ATPase)
- HSP60 (chaperone ATPase)
- HSP90 (Hsp90 family chaperone)
- KAR2 (Hsp70 family ATPase)
- LHS1 (Hsp70 family chaperone)
- MSI3 (adenyl-nucleotide exchange factor)
- SSA2 (Hsp70 family chaperone)
- SSB1 (Hsp70 family ATPase)
- SSC1 (Hsp70 family ATPase)
- SSZ1 (Ssz1p)
- TCP1 (chaperonin-containing T-complex alpha subunit)
